# HEREDITARY PHEOCHROMOCYTOMA-PARAGANGLIOMA

Organism: Homo sapiens
Source: Enrichr library ClinVar 2025
Set type: genes associated with a disease
Resource: https://www.ncbi.nlm.nih.gov/clinvar/

Genes (13):
- CIAO1 (cytosolic iron-sulfur assembly component 1)
- DLST (dihydrolipoamide S-succinyltransferase)
- MAX (MYC associated transcriptional regulator X)
- MDH2 (malate dehydrogenase 2)
- MPZ (myelin protein zero)
- NF1 (neurofibromin 1)
- SDHA (succinate dehydrogenase complex flavoprotein subunit A)
- SDHAF2 (succinate dehydrogenase complex assembly factor 2)
- SDHB (succinate dehydrogenase complex iron sulfur subunit B)
- SDHC (succinate dehydrogenase complex subunit C)
- SDHD (succinate dehydrogenase complex subunit D)
- TMEM127 (transmembrane protein 127)
- VHL (von Hippel-Lindau tumor suppressor)
